Organism: Homo sapiens
Source: Alliance of Genome Resources disease annotations
Evidence codes: IAGP association of genotype and phenotype; IEA electronic annotation

Associated genes (7):
- SEMA3E (semaphorin 3E): implicated via orthology, IEA based on sema3e (Dre)
- CHD9 (chromodomain helicase DNA binding protein 9): implicated via orthology, IEA based on chd-7 (Cel), kis (Dme)
- CHD7 (chromodomain helicase DNA binding protein 7): implicated via orthology, IEA based on Chd7 (Mmu), chd-7 (Cel), chd7 (Dre), kis (Dme) | implicated, IAGP PMID:22033296; IAGP PMID:20624498; IAGP PMID:18445044; 3 more
- CHD6 (chromodomain helicase DNA binding protein 6): implicated via orthology, IEA based on chd-7 (Cel), kis (Dme)
- CHD2 (chromodomain helicase DNA binding protein 2): implicated via orthology, IEA based on Chd2 (Mmu)
- TP53 (tumor protein p53): implicated via orthology, IEA based on Trp53 (Mmu)
- CHD8 (chromodomain helicase DNA binding protein 8): implicated via orthology, IEA based on chd-7 (Cel), kis (Dme)

Disease: CHARGE syndrome
A syndrome that is characterized by a pattern of congenital anomalies including choanal atresia and malformations of the heart, inner ear, and retina.
Identifier: DOID:0050834
Synonyms: CHARGE association; CHARGE Association--Coloboma, Heart Anomaly, Choanal Atresia, Retardation, Genital and Ear Anomalies; CHARGE Associations; CHARGE Syndromes; CHD7-RELATED CHARGE SYNDROME; familial CHARGE syndrome
Parent terms: is a syndrome; is a Multiple Abnormalities
